# negative regulation of cell adhesion molecule production (GO:0060354)

Organism: Rattus norvegicus
Source: miEAA, GO Annotations indirect mature

microRNAs (10):
- rno-miR-9a-5p
- rno-miR-99a-5p
- rno-miR-223-3p
- rno-miR-100-5p
- rno-miR-99b-5p
- rno-miR-145-5p
- rno-miR-34a-3p
- rno-miR-383-5p
- rno-miR-34a-5p
- rno-miR-30a-3p
